Organism: Arabidopsis thaliana
Source: Gene Ontology annotations
Aspect: biological process
Evidence codes: IBA biological aspect of ancestor; IDA direct assay; IEA electronic annotation; IMP mutant phenotype

Genes annotated directly (6):
- AT1G31690 (Copper amine oxidase family protein): acts upstream of or within, IMP PMID:28383668
- CuAO1 (Copper amine oxidase family protein): acts upstream of or within, IMP PMID:21471330
- NIA1 (nitrate reductase 1): acts upstream of or within, IMP PMID:12446847 | involved in, IEA; IBA
- NIA2 (nitrate reductase 2): acts upstream of or within, IMP PMID:12446847 | involved in, IEA; IBA
- NOA1 (P-loop containing nucleoside triphosphate hydrolases superfamily protein): acts upstream of or within, IDA PMID:14526079 | involved in, IBA
- RCD1 (WWE protein-protein interaction domain protein family): acts upstream of or within, IMP PMID:19054359

GO term: nitric oxide biosynthetic process
The chemical reactions and pathways resulting in the formation of nitric oxide, nitrogen monoxide (NO), a colorless gas only slightly soluble in water.
Identifier: GO:0006809
Synonyms: nitric oxide anabolism; nitric oxide biosynthesis; nitric oxide formation; nitric oxide synthesis
Parent terms: is a biosynthetic process; is a nitric oxide metabolic process
